# PI(18:0/16:0)

Organism: Homo sapiens
Source: Harmonizome dataset HMDB Metabolites of Enzymes
Set type: metabolite
Association: protein-metabolite associations by manual literature curation
Measurement: association by literature curation

Genes (80):
ACAP1, ASAP1, ATP10A, ATP10B, ATP10D, ATP11A, ATP11B, ATP11C, ATP8A1, ATP8A2, ATP8B1, ATP8B2, ATP8B3, ATP8B4, ATP9A, CAVIN2, INPP5D, INPPL1, PIGA, PIGB, PIGC, PIGF, PIGG, PIGH, PIGL,
PIGM, PIGN, PIGO, PIGQ, PIGS, PIGT, PIGU, PIGV, PIGW, PIGX, PIGY, PIGZ, PIK3C3, PIK3CA, PIK3CB, PIK3CD, PIK3CG, PIP4P1, PIP4P2, PISD, PITPNA, PITPNB, PITPNC1, PITPNM1, PITPNM2,
PITPNM3, PLA1A, PLCB1, PLCB2, PLCB3, PLCB4, PLCD1, PLCD3, PLCD4, PLCE1, PLCG1, PLCG2, PLCH1, PLCH2, PLCXD1, PLCXD2, PLCXD3, PLCZ1, PLEKHA8, PLSCR1, PLSCR2, PLSCR3, PLSCR4, PLSCR5, PLTP,
PREX1, PTDSS1, PTDSS2, PTEN, TPTE2

Link: http://www.hmdb.ca/metabolites/HMDB09805
